# negative regulation of gluconeogenesis (GO:0045721)

Organism: Homo sapiens
Source: miEAA, GO Annotations indirect mature

microRNAs (235):
hsa-miR-92b-5p, hsa-miR-3163, hsa-miR-190a-3p, hsa-miR-5100, hsa-miR-214-5p, hsa-miR-412-3p, hsa-miR-4488, hsa-miR-302d-3p, hsa-miR-142-3p, hsa-miR-548j-5p, hsa-miR-20a-5p, hsa-miR-302e, hsa-miR-149-3p, hsa-miR-6846-5p, hsa-miR-450a-1-3p, hsa-miR-6887-5p, hsa-miR-668-3p, hsa-miR-6811-3p, hsa-miR-548ap-5p, hsa-miR-432-5p, hsa-miR-183-5p, hsa-miR-3924, hsa-miR-4758-5p, hsa-miR-548c-5p, hsa-miR-9-5p,
hsa-miR-200c-3p, hsa-miR-30a-3p, hsa-miR-4433b-3p, hsa-miR-4799-5p, hsa-miR-130a-3p, hsa-miR-4731-3p, hsa-miR-520e-3p, hsa-miR-92b-3p, hsa-miR-33a-3p, hsa-miR-548a-5p, hsa-miR-548y, hsa-miR-548h-5p, hsa-miR-140-5p, hsa-miR-4447, hsa-miR-526b-3p, hsa-miR-519d-3p, hsa-miR-6733-3p, hsa-miR-181d-5p, hsa-miR-497-5p, hsa-miR-424-5p, hsa-miR-4801, hsa-miR-429, hsa-miR-548o-5p, hsa-miR-15b-5p, hsa-miR-548aq-5p,
hsa-miR-670-3p, hsa-let-7a-5p, hsa-miR-3689a-3p, hsa-miR-181c-5p, hsa-miR-4326, hsa-miR-383-3p, hsa-miR-1297, hsa-miR-6858-3p, hsa-miR-34a-5p, hsa-miR-6165, hsa-let-7b-5p, hsa-miR-4744, hsa-miR-3939, hsa-miR-30c-2-3p, hsa-miR-192-5p, hsa-miR-4728-5p, hsa-miR-4796-3p, hsa-miR-548ay-5p, hsa-miR-6079, hsa-miR-6891-3p, hsa-miR-6755-5p, hsa-miR-329-3p, hsa-miR-302b-3p, hsa-miR-1295b-3p, hsa-miR-1-3p,
hsa-miR-148a-3p, hsa-miR-4789-5p, hsa-miR-362-3p, hsa-miR-6891-5p, hsa-miR-370-5p, hsa-miR-548ar-5p, hsa-miR-6841-5p, hsa-miR-6883-5p, hsa-miR-30c-5p, hsa-miR-3173-3p, hsa-miR-548ab, hsa-miR-3689c, hsa-miR-3202, hsa-miR-194-5p, hsa-miR-548au-5p, hsa-miR-6818-5p, hsa-miR-15a-5p, hsa-miR-93-5p, hsa-miR-3191-3p, hsa-miR-3666, hsa-miR-548ah-5p, hsa-miR-6852-3p, hsa-miR-331-3p, hsa-miR-6799-5p, hsa-miR-603,
hsa-miR-544a, hsa-miR-548i, hsa-miR-4696, hsa-miR-6745, hsa-miR-6795-5p, hsa-miR-19b-3p, hsa-miR-6848-5p, hsa-miR-100-5p, hsa-miR-181b-5p, hsa-miR-1277-5p, hsa-miR-548w, hsa-miR-5580-3p, hsa-miR-32-5p, hsa-miR-21-5p, hsa-miR-25-3p, hsa-miR-302c-3p, hsa-miR-555, hsa-miR-3619-5p, hsa-miR-1296-3p, hsa-miR-1305, hsa-miR-568, hsa-miR-92a-3p, hsa-miR-301a-3p, hsa-miR-576-5p, hsa-miR-106a-5p,
hsa-miR-761, hsa-miR-22-3p, hsa-miR-4302, hsa-miR-486-3p, hsa-miR-6835-5p, hsa-miR-200b-3p, hsa-miR-559, hsa-miR-130b-3p, hsa-miR-193b-3p, hsa-miR-6758-3p, hsa-miR-4509, hsa-miR-6072, hsa-miR-20b-5p, hsa-miR-8485, hsa-miR-520b-3p, hsa-miR-520a-3p, hsa-miR-498-5p, hsa-miR-4465, hsa-miR-520f-3p, hsa-miR-324-5p, hsa-miR-17-5p, hsa-miR-616-3p, hsa-miR-23b-3p, hsa-miR-218-5p, hsa-miR-548as-5p,
hsa-miR-548ak, hsa-miR-7109-5p, hsa-miR-149-5p, hsa-miR-3909, hsa-miR-3529-3p, hsa-miR-548b-5p, hsa-miR-214-3p, hsa-miR-16-5p, hsa-miR-5011-5p, hsa-miR-548am-5p, hsa-miR-215-5p, hsa-miR-4295, hsa-miR-4330, hsa-miR-328-5p, hsa-miR-129-5p, hsa-miR-7106-5p, hsa-miR-548bb-5p, hsa-miR-6885-5p, hsa-miR-6776-3p, hsa-miR-26a-5p, hsa-miR-520d-3p, hsa-miR-615-3p, hsa-miR-548d-5p, hsa-miR-6838-5p, hsa-miR-1288-5p,
hsa-miR-372-3p, hsa-miR-6867-5p, hsa-miR-636, hsa-miR-887-5p, hsa-miR-520c-3p, hsa-miR-4697-5p, hsa-miR-3913-5p, hsa-miR-4472, hsa-miR-374a-5p, hsa-miR-548ad-5p, hsa-miR-30c-1-3p, hsa-miR-3609, hsa-miR-4745-5p, hsa-miR-6514-3p, hsa-miR-454-3p, hsa-miR-574-3p, hsa-miR-182-5p, hsa-miR-106b-5p, hsa-miR-301b-3p, hsa-miR-1238-5p, hsa-miR-130b-5p, hsa-miR-6785-5p, hsa-miR-6885-3p, hsa-miR-3165, hsa-miR-1237-5p,
hsa-miR-4481, hsa-miR-3689b-3p, hsa-miR-26b-5p, hsa-miR-548ae-5p, hsa-miR-409-3p, hsa-miR-152-3p, hsa-miR-595, hsa-miR-873-5p, hsa-miR-6780a-5p, hsa-miR-148b-3p, hsa-miR-150-5p, hsa-miR-3122, hsa-miR-8080, hsa-miR-627-3p, hsa-miR-373-3p, hsa-miR-4263, hsa-miR-124-3p, hsa-miR-6779-5p, hsa-miR-935, hsa-miR-28-5p, hsa-miR-30b-3p, hsa-miR-195-5p, hsa-miR-363-5p, hsa-miR-4524b-3p, hsa-miR-6513-5p,
hsa-miR-335-5p, hsa-miR-302a-3p, hsa-miR-4533, hsa-miR-4789-3p, hsa-miR-4428, hsa-miR-877-3p, hsa-miR-3941, hsa-miR-574-5p, hsa-miR-6788-5p, hsa-miR-1273h-5p
